Organism: Homo sapiens
Source: Human Phenotype Ontology gene annotations

Genes with this phenotype in their diseases (3):
- MYH7 (myosin heavy chain 7): MYH7-related skeletal myopathy (OMIM:160500)
- HNRNPA1 (heterogeneous nuclear ribonucleoprotein A1): HNRNPA1-related adult-onset distal myopathy (ORPHA:399086, frequent)
- KLHL9 (kelch like family member 9): KLHL9-related early-onset distal myopathy (ORPHA:399081, frequent)

Phenotype: Amyotrophy of ankle musculature
Atrophy of the muscles of the ankle.
Identifier: HP:0009031
Parent terms: is a Abnormality of the foot musculature
